Organism: Homo sapiens
Source: miEAA, miRPathDB GO Biological process mature

microRNAs (5):
- hsa-miR-134-3p
- hsa-miR-203a-5p
- hsa-miR-4447
- hsa-miR-4472
- hsa-miR-7114-5p

microRNA set: folic acid metabolic process
